uso-1
Caenorhabditis elegans, WormEnrichr library PPI Hubs BioGRID 2018

Set type: interaction partners of the named gene

Genes (89):
ces-1, npp-7, cnt-2, dpl-1, ftt-2, col-98, F17C11.1, cah-4, sec-61.A, uso-1, rad-54.L2, W06A7.2, spdl-1, txdc-12.2, dbd-8, E01G4.3, eya-1, ZK632.10, C16B8.3, cfim-2, fah-1, twnk-1, npp-19, C06E7.4, pat-12,
grl-5, rsy-1, F10E9.3, hsp-1, sma-3, H28G03.2, nspg-9, srlf-24, dlat-1, gly-4, xnd-1, ZK1073.2, ess-2, ttr-28, fbxb-1, tfg-1, sas-4, ZK813.3, F52C6.2, Y43F8C.6, eef-1B.1, asp-6, F59E12.9, vab-3, rpl-30,
ucr-1, gei-4, tba-4, rnp-7, eef-1A.1, sec-16A.1, F56A11.5, rpl-7A, C09G1.4, rpy-1, Y40H4A.2, got-2.1, vbh-1, ola-1, T09F5.10, blos-8, lst-1, mrpl-47, lin-65, T05A7.3, arrd-4, eif-3.D, mihp-2, pqn-87, zyg-1,
F33H2.3, npp-1, klp-3, unc-87, famh-161, nhl-1, ztf-17, exc-7, F08F8.10, lin-8, rpl-11.1, mel-11, rpl-7, T01B6.1
